ZNF583 (zinc finger protein 583)
Homo sapiens, ChEA3, GTEx co-expression library

Content: the 300 genes whose expression follows the factor's most closely across GTEx samples

Co-expressed genes (300):
ZNF470, ZNF569, ZNF568, VAMP8, ZNF582, MSANTD4, ZNF542P, CGRRF1, RPS6KC1, ZFP37, ZNF420, SH2D3A, ZFP82, ZFP28, MTMR9, F11R, METTL6, ZNF614, GSPT2, RTL6, ZFR, PHAX, ARL14EP, APH1A, ZNF285,
GNPDA2, AP4S1, ZNF461, KIFBP, SCAMP2, ZBTB7B, PFDN4, LINC00882, PRKD2, NBEAL2, LINC00662, IFT38, TRIM23, DNM1L, FAM161B, GTF2H5, FAM218A, ZKSCAN2, THAP10, DNAJC18, SPINT1, OTUD6B-AS1, BMI1, APRT, POLR3F,
RNPEP, CEP170, MARK2, SPIRE1, ESRP1, RPRD1A, CAPN1, ZKSCAN5, ACTR6, PGBD1, YAE1, NF1, DGKA, CRB3, ZNF565, ZNF610, CBLC, ZNF566, EFNA4, HDGFL3, DENND5B, ESF1, STAP2, ICE1, ZNF790,
ARHGEF5, KDF1, ARRDC1, CSRNP2, LINC02693, ARL6, LIN52, ZFP30, QARS, ATF2, VAV3, THAP5, KLF3, TEN1, NLGN1, MPZL3, ZNF25, C10orf88, ZNF585A, ARMC1, MAP9, GRHL2, ZFP1, NAPRT, TBC1D10A,
MAPK13, RNF14, RAD51C, NKIRAS1, ZNF197, RREB1, ZNF239, RASSF8, GGT6, ZNF582-DT, CDC42BPA, FAM216A, ZNF879, ALDH16A1, ZNF415, SMIM8, CTNND1, ZNF527, FAM50B, CDH1, ADO, ZBTB41, CWC27, RCN2, BOLA3-DT,
MAP3K1, FERRY3, CHMP4C, BBS7, ZBED8L, DNAL1, ZNF501, STK24, ZNF570, CELSR1, FAM110A, DPY19L2P3, NKAPD1, RAB25, ESRP2, ERCC4, ZNF132, CEP97, PLEKHA3, PTPRF, BAZ1B, IRF6, ORC3, RPS6KB2, REEP4,
TMEM238, TRADD, INAVA, APPBP2, LAD1, ELMO3, SACK1H, BRMS1L, MOSMO, IRF3, KIAA1586, SH3BP2, TRIM37, MATR3, ZNF700, ZKSCAN8P1, ANO9, PROM2, H2AZ2, SDC1, UBE2V2, SYTL1, C19orf33, LYPLA2, TOGARAM1,
SLC35B4, CAMSAP2, ZIK1, NHSL3, LIMK2, JUP, OBI1, PKP3, EID2B, MORF4L1, MTNAP1, KBTBD6, SNAPC5, ICA1L, RFXAP, LTB4R, GNB2, RABEP1, ZNF510, TNKS, N4BP1, LRP12, TTBK2, KATNAL1, SDR42E1,
FAM168B, MYO5B, GRB7, LARGE2, KPNA5, AP1M2, SOBP, DDHD1, LLGL2, ZCRB1, KLF5, CCDC82, PEX12, SACS, STAT6, FAM228B, IGSF3, MICU3, GET1, HPF1, RDH13, PSIP1, CDKL3, CDCP1, TIGD7,
ZNF596, DHRS1, SMIM13, CASP2, TSPAN14, HSPA13, OVOL2, FAM66C, ZNF181, EID1, TSN, GUSBP1, ZNF302, MRFAP1, EEF1AKMT1, DNM2, CLN3, EIF4E, ZDHHC12, TRAM2-AS1, ZFP2, RUSC2, ARHGEF19, ST14, PRRG2,
RAD9A, COPS8, PAIP2, PTBP3, EXOC5, CAPG, ERBB2, LPIN3, FSD1L, ARHGAP27, PRSS8, IL18, TRAF3IP2-AS1, KLK11, AMZ2P1, MKRN2, SCRN1, ZNF112, CCDC120, GRN, FRS3, ZNF667-AS1, C11orf68, MBD5, PNMA1,
ZFYVE9, ZMYND11, SEMA3F, PTK6, SPINT1-AS1, C1orf210, CBX1, CD99L2, PGLS, EEF1E1, RNF135, NCBP2, NECTIN4, NAV3, SH3BP1, GID8, LAMB3, TBC1D22A, AK6, ASB1, ZNF518B, AKAP11, PIM3, TERF2, TMEM154
